Organism: Mus musculus
Source: miEAA, miRWalk GO mature

microRNAs (29):
mmu-miR-449a-5p, mmu-miR-497a-5p, mmu-miR-29b-3p, mmu-miR-124-3p, mmu-miR-7b-5p, mmu-miR-340-5p, mmu-miR-30a-5p, mmu-miR-503-5p, mmu-miR-181a-5p, mmu-miR-17-5p, mmu-miR-9-5p, mmu-miR-190a-5p, mmu-miR-196a-5p, mmu-miR-15a-5p, mmu-miR-26a-5p, mmu-miR-10a-5p, mmu-miR-34a-5p, mmu-miR-145a-5p, mmu-miR-221-3p, mmu-miR-24-3p, mmu-miR-210-3p, mmu-miR-541-5p, mmu-miR-30e-5p, mmu-miR-181a-1-3p, mmu-miR-21a-5p,
mmu-miR-106b-5p, mmu-miR-195a-5p, mmu-miR-34c-5p, mmu-miR-16-5p

microRNA set: GO0008584 male gonad development
